head of caudate nucleus, right
Homo sapiens, Harmonizome dataset Allen Brain Atlas Adult Human Brain Tissue Gene Expression Profiles

Set type: tissue
Association: gene-tissue associations by differential expression of gene across tissues
Measurement: gene expression by microarray

High expression (1193):
APOC2, TMEM131L, SH3RF2, TLNRD1, FNBP1L, PPP1R16B, OSBPL8, MECOM, ABLIM2, JCAD, MAPK4, FOXP1, SLK, ZNF93, RARB, ADAMTS19, ASAP2, SMOC2, KLF8, FHDC1, PEAK1, LARS2, DIO3OS, GNAL, RGS20,
MMD2, TNIK, SLMAP, EYA1, METTL8, ONECUT3, IL17RA, ACTR3BP2, FAT3, DNMT3A, LINC01551, ZWILCH, EEIG1, BSPRY, SPATA1, LRRC37A6P, HEY1, PDE7B, CARNMT1, ADCY5, TOMM70, ZMAT2, CAP1, BATF, DACT2,
NT5C3B, PDE1B, DGKH, STRN, MAN2B2, PRKAG2, ZBTB24, ST8SIA3, CCDC88C, LOC643923, MTHFD1, DGKI, SFN, FBXO3, CDIN1, LOC399815, MN1, HSD17B6, PGAP6, NOB1, TTC22, TMEM158, MERTK, ARPP21, LRPAP1,
SIK3, ONECUT2, NT5E, CABLES1, INPP5A, KTN1-AS1, DCX, GPR52, EGR2, UBR7, CXCL11, KCNH4, CDH11, DOCK11, FAM171A1, ZNF516, ANO3, DGKB, CHST15, DRD1, SPRED1, GNG7, FLRT1, CALCOCO1, MEIS2,
KCNAB1, PPP1R7, FTCD, LINGO3, PPP1R9A, ZFP69B, EDEM1, SORBS1, PMEPA1, NR1I3, MARK4, STRIP2, ACBD7, WIF1, PPP1R1A, CA12, ERBB4, ZNF732, OBSCN-AS1, DRD3, DDIT4L, TRIML2, WNT6, CYP1B1-AS1, C6orf141,
ADRA2C, YPEL1, PTPN11, LRRC56, PDZD2, MXRA7, TDRD12, DRD2, RNF150, ATP2B1, RACGAP1, AUTS2, NLGN2, SFTA1P, DACH1, GP1BB, ZC3H12C, NBPF22P, LYAR, SYNDIG1L, CORO2B, CXCL1, NSG2, PHACTR1, RRP7A,
ALG9, WNT8A, NETO2, LPL, EML1, ZNF883, IGFBPL1, PDE10A, MIR9-1HG, ZSWIM6, KPRP, RASGRP2, LOC283701, METTL9, SLC25A23, MAN1A1, MLF1, RASD2, KLHL25, SLITRK2, KIRREL3, KCNK2, LINC00319, TBC1D10C, ADORA2A,
ATP13A3, VSIG1, CLVS1, FBXL16, RPS6KA5, SAT1, CORT, RGS9, BCR, MBD2, ACR, CYP46A1, PASK, ACTR3B, COCH, ADCY3, SLC1A2, FOXO1, DDO, TBL1X, F3, GNAO1, TPBG, SLC30A4, GPAT2,
PPP1R1B, RBM20, SLC32A1, SBSN, PCDH10, KREMEN1, FBXO46, NFATC2, LRP4, HTR4, GPR6, TBL1Y, BCL11B, C22orf31, CRYBG3, ZNF710, HS3ST5, LINC00239, POU3F1, DIAPH2, RIC8B, PLEK, GPR88, PPP2R2B, ASPHD1,
ALDH1L1, LRRC10B, UPB1, SOWAHA, IFNA16, PENK, CTTNBP2, MIR9-2HG, REM2, HACD2, ULK1, GALNT1, ENTPD3, RPS6KA3, OTOF, ZNF467, BMP6, WDR86-AS1, PRDM16-DT, ZC3HAV1L, UBQLN4, STOM, GVINP1, TPD52L1, SLC9A7,
DLX6, PCP4L1, C3orf52, NPY5R, C4orf50, GPR139, TESC, TRAF5, ZC3H7B, MOB3B, GPC5, RGS2, LOC729683, RGS14, TRIQK, TENT2, POU3F3, SUFU, RAP1GAP, RPF1, TBC1D26, ADGRV1, ANKRD34B, RBM12B-AS1, LOC442113,
HPCA, GABRA4, RIDA, TEX15, NUCB2, ZNF615, ANKS1B, RXRG, CREM, TMEM44, GSTM2P1, MAP3K5, ADAMTS3, PTPN7, GPR27, LOC100294033, GUCY1A2, SERP1, EFR3B, GPR158, LRRN1, H2BC12, IVNS1ABP, TECTA, PRR23B,
ALKBH8, CCDC39, LAMP5, PRB1, SMARCD1, ZNF432, TMEM45A, CNMD, TRIM71, OAF, MACROD2, PPP1R3C, CHRDL1, ETNPPL, BAHD1, IL17D, PRR19, KLB, GTF2H5, ATP6V1E2, GRID1, C3orf70, TLE4, KLF5, SLC2A4,
PCNT, DNAH6, NDUFAF8, TBC1D28, DKK3, NPR1, CFAP68, DOCK4, TK1, ALDH2, NIPAL1, KCNJ1, PLPPR1, EPB41L2, GCLC, PDYN, DLGAP3, RAB40B, SH2D5, NCEH1, TRMT10A, SRGAP1, B3GALT5-AS1, ME3, PBX2,
SCN4B, CHMP3, CHP2, GSTM3, SEM1, GHRLOS, RIMS4, DLG4, SLC39A12-AS1, CENPO, CEP126, LOC441455, FTO, RAD54L, RANBP3L, NRN1L, NOS1, HTR6, ELMOD1, QRSL1, LZTS1, SORCS2, LDB1, CACNA2D4, LDLRAD4,
MSH3, DCLK3, C8orf48, RIPPLY3, EMX2, H2BC4, GRM3, B3GNT2, APOC1, RHOJ, CYRIB, WWP1, GUCY2F, CCN1, CACNA1H, DDX54, PNLDC1, RPS27, EGR4, ACTN2, TAS2R1, BAIAP2, GPR149, PPP3CA, RYR2,
JAKMIP1, CFAP96, CCDC47, GPAM, TMEM50A, RYR3, ABCA1, LRRC43, SGIP1, HTR1D, KRT7, ANKRD45, LTB4R, RUNX1-IT1, WIPF3, PHLDB3, FAM149A, BBOF1, MIEN1, TAC1, TMPRSS5, TLE1, TMOD3, DSCAML1, KCNJ5-AS1,
GSTM1, ITGB1BP1, KIAA0753, SYNPR, INF2, RERG, ALG13, CNR1, ANGEL2, TP53BP2, DIAPH1, LOC100147773, HRH2, ZNF736, NQO1, EDN1, DENND11, KLHL13, FZD2, CNTFR, UBE3D, TMEM272, DOCK7, PHF21B, PALS2,
NUDT1, PREX2, ADISSP, CFTR, SIRAL1, VIM, ADAM12, BBS2, SH3YL1, ZNF417, CNTNAP3P2, LOC344593, PARS2, LOXHD1, WWC1, MUC20, LINC02249, FRS2, TRIM49, WFDC2, ZSCAN2, TMT1A, ZNF701, SERPINI2, HSPBP1,
ARAP2, RGS7BP, DENND1B, RNF7, ZNF469, RCAN1, KIF24, SESN3, MAPK1, ERICH4, HLCS, SLC25A37, SMAD3, DCC, ACTR3C, RHPN1-AS1, FIG4, ATG16L1, ZNF106, LOC729973, ISY1, ZNF705D, PPP1CA, KHDC1L, KRTDAP,
PLCB2, C2CD2L, MRPL42P5, LRRTM2, PCDHGA1, SPEG, FLACC1, RPS20, SPTBN1, FBH1, CD302, RNPC3, DUSP8, MRPL35, CNTNAP3, MYB, WDR17, CHST11, IMPA2, GPR137B, TTLL11, P2RY1, PTPN5, GSTM5, FAM95C,
MAPKAP1, LOC400684, ZFR, SNORD81, CACNA1E, SLC38A6, TCTN2, PALM, PNO1, LRRTM3, PANX3, METRN, CMKLR2, OBSCN, DBF4, PRMT8, GPR155, NPPB, CFAP276, OR1E1, GAD2, ECD, CTXN1, DECR1, NTN5,
KCTD1, KLF15, MYO10, ANP32CP, SYTL5, EVPL, SMPD3, RMDN2, ATF5, IGSF11, DIO3, CCDC78, CDHR1, RDH10, GRIK4, TBC1D10A, INTS7, NCDN, LIMD2, ERLIN1, OTUD4, SLC4A3, BATF3, FAS, GGTA1P,
PPP1CB, CAVIN4, IGSF22, RLBP1, CDC40, ADAM8, C7orf57, ARMH1, ATP9A, ACVR1C, ARNT2, CPSF7, KCNIP2, CDK17, ZNF253, CDK6, ROBO2, ADCY9, SH3GLB1, GABRP, ALDH7A1, RAPGEF1, MARCHF4, SPANXN2, PDCD11,
ARMH3, MZT1, TRERF1, CLDN12, MFGE8, AGAP2, LDAH, ECPAS, GAS2L2, YJEFN3, RPLP1, TOMM34, PTGIS, DPYSL5, DPP6, LOC100289058, PIANP, CLIC3, USP17L8, MPPED2, IFNA4, NR1H3, PCP4, TEKT5, MR1,
LINC02693, LOC100287590, FAM184B, GIP, DNAAF11, ABHD12B, CCDC196, ALPK1, TMEM87B, PRKCH, SSBP4, ITGAE, G2E3, PPIL6, ALDH6A1, OSBPL7, ANGPT2, RUNX1, E2F3, SIX3, GNG5, RPSAP15, DENND1C, GUCY1A1, RTTN,
YLPM1, DUSP7, TNFSF13, NPAS4, CALB1, PRR7, LRP3, MARK2, PCNX1, SLCO1C1, TDRD5, CPNE5, B3GLCT, TPT1P9, PLB1, ISLR2, HKDC1, OSMR, AARD, TANK, ZNF66, SLC35D1, CSPG5, TDRP, MECP2,
ANO2, RUBCN, PLA2G10, KCTD17, PHF21A, GABPB2, RPL39, NNAT, MDH1B, NACC1, AKAP11, APOC4, PELI1, DPY19L2P3, PCDHB3, POLR3B, GABPA, MPRIP, XPO7, EIF4E3, ADAD2, ZNF473CR, ACTN1, NAP1L1, CT45A6,
ADRB1, FLJ44635, RRP1B, LMBR1, DTWD1, INHBA, SGK3, ARMC2, LRRC7, ACTN3, PRKCB, NPAS2, ANAPC1P1, KDM3A, ALDH4A1, SELENBP1, RBM33, MARCHF10, RNF145, HEXB, FAM78A, RCN1, SLC34A1, NIN, MRC2,
FBLN1, ZNF780B, DAW1, PPM1M, WDR27, DENND2C, GPR37L1, ARHGEF17, KCNA4, ZNF626, TCP10L3, ASIC1, DCTN1-AS1, PTPRZ1, LOC100129781, ZNF286A, CFAP107, LOC646999, MLC1, DRC11, TOGARAM1, ANAPC1, TPT1P4, RGS8, MCM3,
SDCCAG8, PCDHGA12, KNOP1, OR5T2, POFUT3, PNMT, GRM5, ZFP69, ANKRD36BP2, PDGFRL, KL, ZNF808, AKR1C3, RALGPS2, SPATA13, ZNF737, SERTAD4, SLC60A2, FTL, TMED6, GSTM2, RIF1, FAM133B, ARL6, TTL,
NOTCH2, TCAF1, ANKRD31, RPSAP9, PPP2R5D, SYNPO, NR2E1, RPL23AP64, CD8A, HYDIN, ATP8A1, SEZ6, OCLN, NUCKS1, ZNF385B, SIPA1L1, DLC1, ANKRD20A8P, CD226, BTBD19, DNAJC25-GNG10, MYO6, CRIM1, CCDC7, PDGFRB,
RHOBTB3, PALLD, ATXN1, CELF3, NCAN, CLMB, LTO1, GSTM4, TCF3, SAP30, ALMS1P1, EXD2, TLCD5, IGSF5, NUP93, CFAP418, TCEA1, RBM48, PTPRN2, BPNT1, MPST, ANKRD20A11P, ABHD17C, PNPLA8, CD58,
PTGR2, DPYS, ANKRD20A3P, MINDY4, WNT2B, PABPC4, TTC12, RIPOR1, DNAH2, BORA, SPRY1, EVC, PKP2, PIK3C2A, SPON1, IKBIP, KHSRP, PLA2G7, PRDM16, SPMIP6, DPY19L3, NF1, RASGEF1B, PPP2R5A, ZNF682,
CHEK2, ABHD1, AMZ2, KLRC1, VLDLR-AS1, DHFR2, ADHFE1, LRP6, CACNA2D3, EZR, GPR45, CRACR2A, OPN4, LOC100131532, AGFG2, KCNG3, ZMYND11, GTF3C6, ENDOU, PPP2R2A, AMOT, SCIN, PPP1R9B, ANKRD13A, KCNQ3,
YARS1, BBS12, TMEM120B, PWWP2B, CBARP, PDPK1, IDNK, SORBS2, FERMT1, WDR26, FGD6, PSKH1, PLK2, NPTN, MORN5, HSPH1, USP36, PRKD1, ERF, SMARCE1, EPHA7, RAB11FIP2, ALKAL2, SDCBP, PNPLA7,
GAR1, DLX5, CMPK2, SHB, FGF13, PABPC1L, SNORD22, CDH1, SIK2, UTP23, EPHA6, FLJ38379, ADD1, MLLT3, EEF1A1P9, EGR3, GLI3, ACOX2, TFDP1, HHIPL1, CDK19, AKAP5, LOC440084, ZNF141, RPS6KA2,
CISD3, CRYBG1, CLDN22, RAB5C, CEP89, BAIAP2-DT, UTRN, PRB2, DUSP14, VAX1, C6orf118, LGI1, PHKA1, ARRB1, SOX1, OTUD3, PRSS35, PRTFDC1, OVCH1, TRIB1, DHRS3, TPT1P13, FTCDNL1, SLC25A5-AS1, ALOX15,
SLC4A4, VCPKMT, AQP4-AS1, EPB41L4A, EOLA2-DT, RBFOX1, NEDD4L, TRMT61A, POTEI, PLGRKT, RNF6, NEK6, TANC2, ANKRD30BL, IL17RD, TCF20, VPS37C, LRRTM1, CST3, PRR22, USP25, EGR1, TMEFF1, DDX4, GINS3,
UCHL3, MGAT4A, MAT1A, CSRNP3, MTX3, SCRG1, ZSCAN5A, ALB, S100Z, PCDHB17P, ALDH3A2, MNAT1, RPS6KA6, SCARB1, RAP1B, C9orf85, ZCWPW2, C1orf54, GPR63, TYR, PTBP3, ADK, MINK1, ACE, HMGB2,
CLIP4, SLITRK6, DGAT2, MMAA, ACKR3, SYNGAP1, MTMR12, ATE1, KAT2B, LINC00482, GREM1, ZNF614, TJP1, ZNF649, PDLIM7, IDH2, TOP1P1, INTU, PCOTH, DNAJC3, ICAM3, IRAK1BP1, TMEM8B, GPD2, GRB10,
AGPAT5, LOC100240735, IGF2BP3, RSPH1, SAMD13, MALAT1, SAMD15, DRAXIN, APOE, SETD3, C10orf67, ITFG1, CALHM6, CRABP2, SNN, S100A14, LOC100129034, PHF10, LRP12, ZNF56P, GRAMD2A, SHISA7, ACRV1, NWD1, EFEMP1,
TXLNGY, SNTA1, BAALC, TCTN1, BZW2, USF2, LRRK2, R3HDM4, ECI2, ARPP19, TEF, IFT88, CYLD, PACS1, SERTAD2, FAM168B, RTL5, EPAS1, TCTN3, RRP7BP, FAR2, RPS26P11, ANKRD19P, EDC4, NFAT5,
BCL2L10, UBR5, OR2G6, CARM1, HNRNPUL2, VLDLR, CDH6, TMEM231, NCAPG2, RSAD2, LINC00158, SLC1A3, AKNA, CIMAP2, RFLNB, TBC1D16, TAPT1-AS1, COLCA1, DYNLRB2, LRRC4B, LRTM2, WBP1, NBEAL1, SPAM1, CEP164,
NKAIN3, ZNF733P, NR4A1, PIK3C3, ZMIZ2, GARIN1A, CT45A1, PRCC, MT3, HBB, CYBRD1, DLGAP4, NOVA2, BMPR1B, ADI1, TBX15, CAPRIN1, PLAC9, TKTL1, CTPS2, ZNF542P, SUCO, ARSB, PON2, ALAS2,
SALL3, FZD8, TTN, SIGLEC11, ADA, NEU3, LAMB2, RAPGEF3, TRIM8, HMX2, PLEKHN1, MYCL, ARHGAP33, STON2, DIAPH3, USP37, ANKRD20A13P, WNT3A, RBM19, SLC19A4P, CRPPA, GPM6B, SMURF2, RBBP7, YAP1,
SUCLG2, TRNT1, DUSP23, LINC00479, SEPTIN11, YPEL2, CPLX2, KLF4, KLHL2, KCTD4, LMO7, CYP4V2, ZBTB37, PRELP, FKBP11, MGC2889, RRN3P3, TTYH1, CENPB, SAXO4, UBL3, AMBRA1, EMX2OS, PAPLN, ACSS1,
EGFR, LINC00574, SHISA9, FKBP1A, ZNF680, SHE, SLC12A7, TFPI2, CWC27, SLC30A1, STYXL1, DCAF13, LNP1, CYP20A1, TMEM86B, LOC100130264, CLCC1, ASPDH

Low expression (412):
RMC1 LOC100268168 FLOT1 AP1M1 TUBA3D PRPS1L1 INSIG1 TMED3 PACSIN2 BTBD3 SIDT1 SH2D3C UAP1 CPEB1 BAALC-AS2 ASNSD1 FAM135A FDFT1 PRKAG1 NGLY1 TUBAP2 TRIM27 TM2D2 AHNAK2 LNPK
OTULINL FCRLB MSMO1 TMEM267 SC5D PSMG1 SLX1A SHMT2 TUBA1B PITHD1 HPCAL1 SSH1 CDADC1 TUBBP6 HSD17B7 P3H4 SCPEP1 RET ZNF589 RANBP1 HSD17B7P2 VDAC3 UBE2Q2 INAFM1 C1orf174
PIP4P1 UBE2QL1 TMEM163 IFI27L1 CCDC186 YWHAQ PSMD11 TUBB ASB13 METTL22 FNDC10 TSPAN33 SESN2 STRIP1 SNX16 CTBP2P4 TUFT1 BRME1 SIN3B TMEM169 TBCCD1 VCP NANS AVPI1 PPM1E
ACAT2 RNF149 SLC27A4 LOC729164 LDLR ABCF3 EMB ACYP1 CLUL1 TRPV2 ARRB2 TUBA1A SLC25A36 MYO16 TRIB3 SLC7A6 EPDR1 HPS3 MORF4L1 SMAP1 NOL3 SPMIP5 UBA1 SRA1 FAHD1
APBB3 LOC344967 TMEM11 TRAPPC3 PRPSAP2 LRRC75B SMPDL3A TUBB7P EDEM3 ST8SIA1 GNAS SNX14 AEN NAGK RPP25 PLS1 ATP13A2 EIF6 RAD51C SNCB TSC22D3 PSMC2 TMX4 POLR2B SNHG7
EAPP FAM43A FDPS ATP6V0D1 APOL2 AIG1 VARS1 PNMA6A TUBB3 ABCA6 TPST1 TBCC PHKG2 CHST8 BLVRA PRPF4 PRKAR2A EXD3 SEC61A2 MKNK1 PIGS ESYT1 KCNJ6 COPS8 HACD1
SUSD6 YIPF5 PGS1 MAP1LC3A FLII SLC9B2 ADCY8 AUH SRPRB MKRN1 OXR1 ANTKMT HIF1AN PRKACA CARD19 RBX1 CCDC12 TRPC4AP CRAT HSF4 TMEM60 FIBP PIK3CD MLXIPL TP53I11
PYGB TUBA4A AFF2 UBE2E2 ABCA7 DHRS2 EEF1E1 AMACR B4GALT7 ZDHHC7 SDF2 ARHGAP9 LOC387820 CYP51A1 AMPH NFU1 TMEM230 ZNF75D RAB14 ABCA5 PRMT9 MTRF1L GPX1 MPP2 CACYBP
SUOX SKAP2 EIF4E ELAVL4 TUBA4B EIF3I ALDH1L2 NRBP1 GRPEL2 SEPTIN6 TCEAL7 CC2D1A SRGAP3 LSM11 MCOLN1 IFITM10 TRPM4 FLYWCH1 FAM241A CEP170 USP19 MAGIX FRS3 PPP3CC SEC22B
RAB1A CKAP4 LSM12 MAP3K6 PRDX2 TMCO6 GRK2 TRIM2 MAP2K6 MRPS35 UNC119 TRPC5 CHPF2 CCNQ ORC3 ONECUT1 PRKX AK1 FUCA1 STMN1 UBE2J2 CARS1 WNT5A SYT13 NOS1AP
ANKRD9 NPPC DEPDC5 PI4KB CCDC177 ATP6V0B TMEM198B FAM241B LSM4 CCNH VPS33B DAAM1 EIF4E1B SLC39A14 CD3G SVBP RDH11 ASL PSMC1P9 CDC34 DOLPP1 GPR162 STAM PWP1 MMP15
SMIM29 CIAPIN1 GPR68 MVD TUBA1C UBE2Z SLC43A1 OBSL1 ATP6V1F MAGED2 HTRA2 CHD5 NIT1 SLC11A2 MYO15A KLHL7 HMGCLL1 TAF6L BICD1 FSD1 TMEM65 SHC1 TFB1M RGS19 CCDC184
ALDOB MTCH1 NCOA3 MAST1 GPAT3 GNL2 NFKBIE MTHFD1L ATP6V1G1 PSMD9 ATP11B UBE2N CAMK2G AURKAIP1 SEZ6L ARPC1A SLC29A4 RC3H1 ATP6V1A RANBP3 BEAN1 AVEN DPY30 MRPL38 MYG1
CD6 NUB1 MCRIP1 IGLON5 EID2 GRP GNAI1 CLTA KTI12 VMO1 PCYT2 OCEL1 SHOC2 ASNS LINC00526 PRCP MEGF9 C15orf40 ADPRS VSNL1 CTHRC1 UQCC3 UBR4 VMA22 BLOC1S2
PGD COPG1 MOSPD3 ACP2 GEMIN6 ARFIP2 GANAB NRG4 TMEM214 RNF19A TUBB4B FREM1 CCNF ZDHHC15 TCERG1L BTN3A3 PPP5C CRK TIMM22 ERG28 C1orf226 HGS CCS ITGA3 P4HA2
LINC01011 COMMD9 SLC29A4P1 NQO2 NKAIN1 FLVCR1-DT PEX3 HDAC6 TMEM108 PPIP5K2 TRMT112 RUSC2 ADRM1 SETDB2 RMND1 AGPAT2 YRDC PIGH TTPAL ZNF681 TMEM222 ATF4 CA13 MAGI3 ENPP5
TMEM41B PRPH2 YPEL3 AKAP6 DRG2 RABAC1 TIMM13 SNU13 GABBR2 PPM1H GNPTG SLC37A4
